Organism: Homo sapiens
Source: Harmonizome dataset TISSUES Text-mining Tissue Protein Expression Evidence Scores
Set type: tissue
Association: protein-tissue associations from automated text-mining of biomedical literature
Measurement: association by text-mining

Genes (18):
INTS8 QRFP INTU NPS NANP BTNL2 PRSS1 AQP4 PRSS3 ELAVL3 GRP NTS GAST DNAH8 ADCYAP1 ADM TAC1 CALB1

Gene list: cardiac stomach
In starfishes the cardiac stomach is connected to a pyloric stomach which is located above it. Food can be brought into the stomach through the mouth or, in many species, the cardiac stomach can be extended out through the mouth to digest food outside the body. Suspension-feeding starfish use their tube feet to pass food to the mouth. (BRENDA Tissue and Enzyme Source Ontology, BTO_0002122)
